GO term: leukocyte mediated immunity
Species: Rattus norvegicus
Database: Gene Ontology annotations
Description: Any process involved in the carrying out of an immune response by a leukocyte.
Identifier: GO:0002443
Synonyms: immune cell effector process; immune cell mediated immunity; leucocyte immune effector process; leucocyte mediated immunity; leukocyte immune effector process
Parent terms: is a immune effector process
Child terms with annotated genes: leukocyte mediated cytotoxicity (68); myeloid leukocyte mediated immunity (67); lymphocyte mediated immunity (167)
Aspect: biological process
Evidence codes: ISO sequence orthology

Genes annotated directly (1):
- Dbh (dopamine beta-hydroxylase): acts upstream of or within, ISO

Further genes annotated to more specific terms (218):
Milr1, LOC120093164, Lyn, Zp3r, Treml4, Cd40, Cd300a, Ctsg, RT1-M3-1, Nr4a3, C2, Cd40lg, Scn11a, Slc18a2, Plekhm2, Pirb, LOC134481532, Gnai1, Prf1, Traf3ip2, Mpo, Igg-2a, Klrh1, Rftn1, Vamp7,
ENSRNOG00000070986, Cd46, Zp3, Foxp3, C1qa, Cr2, Fas, Pcyt1a, Xrcc4, Msh6, Fcgr2a, Bcl10, Klrk1, Trem1, AABR07065789.1, Fcer1g, Ctsh, Rab44, Ebag9, Fcgr1a, Ywhaz, Stxbp2, Inpp5d, Ccl3, Msh2,
Vamp8, Kmt2e, Rnf8, Cd81, Hprt1, Ptpn6, Myo1f, Batf, Grp, Trem3, Arg1, Elane, C1r, Fcer2, Mlh1, Pik3r1, Exosc6, ENSRNOG00000062820, Coro1a, Nfkbiz, Spon2, ENSRNOG00000069940, Pik3cb, Gzmb, AABR07065781.1,
Fcer1a, RT1-DMa, ENSRNOG00000066949, ENSRNOG00000066926, Ncf1, Cd46l1, Igh-6, Slfn2, RT1-CE16, C3, Fcrlb, Dao, ENSRNOG00000070415, LOC103692741, Adora3, Il9, Aire, Fcar, Cd70, Klrd1, Stx11, Kdm5d, Cxcl1, Raet1l, Exo1,
Raet1ll1, Pvr, Igll1, Ctsc, Rnf19b, Rab27a, C1s, Cr1l, LOC102553861, Cd8a, Il18, ENSRNOG00000065406, ENSRNOG00000065040, Irf7, Cd300lb, Gnaq, Wdr1, Vav1, Crp, Slc11a1, Myd88, Fcmr, Cebpg, Cfb, Rasgrp1,
Nkg7, ENSRNOG00000067766, Icam1, ENSRNOG00000067643, Cd226, Chga, Nbn, Il13ra2, Kit, Scnn1b, Serpinb9, Prkcd, Exosc3, Klrc1, Card9, Kir3dl1, Pla2g1b, Cbl, Mrgprx2, Prdx1, Anxa3, Gpr15lg, AABR07065813.1, C5, Jagn1,
Klrc2, Kif5b, Kctd9, H60al, Nectin2, Mill1, Hcst, Tlr4, Snap23, Jag1, Ercc1, Ccr6, Iglc1, Cd19, Myo1g, Ndst2, Trex1, Cfh, Cd74, Tnfsf13, C1qb, Il9r, Gata3, Swap70, Lyst,
AABR07065812.2, Pi4k2a, Zp2, Il2rb, C4a, Tyrobp, Tusc2, Fcgr2b, Vamp2, Il4r, Klri2, Ephb6, Ighl4, Gfus, Pcyox1l, Clnk, Sanbr, Bcl3, Btk, Ace, ENSRNOG00000063341, AABR07028902.1, Klri1, Irak4, Hspd1,
Cd2, Nlrp6, Aicda, Stxbp3, C1qc, Fcgr3a, C4b, Csf2rb, Grb2, Unc13d, Pla2g3, Klre1, C4bpa, Arl8b, Rnf168, Emp2, Ung, Lig4
